Organism: Canis lupus familiaris
Source: Gene Ontology annotations
Aspect: cellular component
Evidence codes: IBA biological aspect of ancestor; IEA electronic annotation

Genes annotated directly (1):
- GTF2A1L: part of, IBA

Genes annotated directly: part of, IEA; IBA (10):
TAF7, TAF1, TAF8, A0A8I3N4M9, TAF3, TAF4, TAF4B, TAF6, TAF12, TAF11

Genes annotated directly: part of, IEA (12):
- A0A8I3PK34
- GTF2E2
- TAF2 (TATA-box binding protein associated factor 2)
- GTF2F1
- GTF2E1
- GTF2B
- GTF2H4
- TBP (TATA-box binding protein)
- GTF2H5
- GTF2H3
- TAF7L (TATA-box binding protein associated factor 7 like)
- TAF6L (TATA-box binding protein associated factor 6 like)

Genes annotated directly: part of, IBA; IEA (7):
- A0A8I3NBW8
- A0A8I3RZF2
- GTF2A1
- TAF10 (TATA-box binding protein associated factor 10)
- TAF5 (TATA-box binding protein associated factor 5)
- TAF9 (TATA-box binding protein associated factor 9)
- TAF9B (TATA-box binding protein associated factor 9b)

GO term: transcription factor TFIID complex
A complex composed of TATA binding protein (TBP) and TBP associated factors (TAFs); the total mass is typically about 800 kDa. Most of the TAFs are conserved across species. In TATA-containing promoters for RNA polymerase II (Pol II), TFIID is believed to recognize at least two distinct elements, the TATA element and a downstream promoter element. TFIID is also involved in recognition of TATA-less Pol II promoters. Binding of TFIID to DNA is necessary but not sufficient for transcription initiation from most RNA polymerase II promoters.
Identifier: GO:0005669
Parent terms: is a RNA polymerase II transcription regulator complex; part of RNA polymerase II, holoenzyme
